Gene set: uterine leiomyosarcoma cell line
Species: Homo sapiens
Database: Harmonizome dataset TISSUES Text-mining Tissue Protein Expression Evidence Scores
Set type: tissue
Association: protein-tissue associations from automated text-mining of biomedical literature
Measurement: association by text-mining

Genes (37):
HHAT, RRAS2, THRSP, PGR, RB1, BBC3, WDR20, MCRIP2, CDKN2A, SSTR5, SQSTM1, ENG, SKP2, MET, KCNA5, CEACAM1, SRSF1, SST, TP53, CDK2, TNS1, GHSR, ESR1, IRS2, CDK6,
HGF, NR3C1, CCND1, GRB2, BIRC5, PRL, IRS1, MAPK3, PARP1, MTOR, CDK4, SSTR4
